Organism: Homo sapiens
Source: ChEA3, GTEx co-expression library
Content: the 300 genes whose expression follows the factor's most closely across GTEx samples

Co-expressed genes (300):
ZNF821, SLX4, MIR9-3HG, TLCD3B, LETM2, CATSPER2, TRIM17, TDRKH, PARD6A, ACD, C16orf86, NDUFA6-DT, POLB, ABCG4, KCTD2, MAPKBP1, PIP5K1C, KLC2, PHTF1, LRRC37B, FAM135B, DGCR5, IGDCC3, BRICD5, OPRM1,
RETREG2, GABRD, VPS53, GRID2, SLC25A41, ASIC3, STRC, SLC8A2, PGP, MADD, NRXN2, FAM241B, SFI1, GFY, MICAL2, MORN1, CDH22, KCNC1, SUGP1, POMT1, ADAM11, NEUROD2, FAM153CP, PPIP5K1, ZFYVE28,
SLC1A6, GALNT9, LSM14B, RAB37, SCNN1D, TRIM11, RAB3IP, AMER3, SLF1, ZNF385C, PIAS4, SLC6A7, IGLON5, TMEM266, SRRM4, CBLN1, KCNK9, TMEM145, SHF, TDRD6, CAMKK2, ENO2, ZIC5, MYT1L-AS1, TMEM132E,
PCDHA9, TEKTIP1, CARMIL3, RNF112, WDR24, GRIK5, WDR97, RBFOX3, PDRG1, EN2, TMEM229B, XKR7, KIAA0513, CA10, SRRM3, CCDC175, YPEL4, OSBP2, NDRG3, CIC, PCP2, MMP24, GRM4, STX1B, ABCB9,
SPTBN4, CBLN3, RHOXF1, TRIM67, UBAP1L, HPCAL1, PRKCZ, CAMK4, PRR35, FZR1, KCNAB3, CACNA1B, PPP6R2, TRIM46, ZNF213, PPFIA4, GRIN2C, TLX3, CELSR3, CDH18, PLD6, PRKCZ-AS1, BARHL2, CAMTA2, RTN4R,
DISP2, LINC02054, CACNA1A, DOC2A, HINFP, GRM1, BSN, CCDC177, MAPK8IP3, ZFHX2, SLC35F4, NPTX1, STXBP5L, AKAIN1, UNCX, MEGF11, FGF17, PRRT2, RIT2, RHBDL1, ZIC2, AJM1, SAMD14, CACNG2, MYT1,
OR1F2P, ZBTB18, IP6K1, ANKRD13B, NCAPH2, BARHL1, PLK5, TMEM151B, THOP1, SHISA8, ZIC4, FAM216A, ELAVL3, SH3GL2, CDYL2, FRS3, MTCL1, GTF2F1, ACAP3, MIR124-1HG, CABLES2, NEUROD1, CKMT1B, IGSF21, SBK1,
TBC1D10B, IQSEC3, STXBP1, SNAPC4, TFAP2E, PAXIP1, SRSF12, PAK5, SRGAP3, WSCD2, PISD, AMH, SURF2, UNC80, PAX6, C20orf204, GRIK2, ARHGEF33, VSX1, SKOR1, PCLO, CNPY1, ZIC1, LAS1L, CRTC1,
ABCA17P, AP3B2, POLE, MAST1, PPP2R5B, TMEM178A, GRIPAP1, TCEA2, SLC12A5, TRIM37, RIMS1, SYNGR1, SBF1, TIAM1, ELOF1, ZFTRAF1, KCNA1, RAC3, TUBB4A, FGF3, ADD2, TRIM9, ZP2, ZIC3, CLVS2,
GABRA6, MTCL2, RASGEF1C, DIRAS2, HYAL3, PKD1, OR1F1, LZTS3, KCNT1, CRTAM, FAT2, CPLX2, SCN2A, GPR137C, ADAM22, SSX2IP, RPS6KL1, HTR5A, HEATR4, IQCC, ATP6V1G2, LINC02693, SYT2, ATP2B2, SYT4,
POLR3F, ZC3H18, GPR162, MAP1S, STPG1, LINC02396, DDX25, SPTBN2, GSK3A, NAPA, FBXO44, HDGFL2, KCND2, LINC00304, RAPGEF6, STK11, FSTL5, SYT12, NMNAT2, ZNF709, GRK4, PCDHA8, CALN1, PTPRR, MYG1,
PCBP3, CPNE9, ANKRD19P, STRADA, PHEX-AS1, SPTAN1, LY6G5C, TMC2, CHN2, CCDC154, MAP3K9, DHX30, RNFT2, SYCE1, KLHDC3, ZNF382, PTPN4, SPOCK2, EPHB1, NREP, SUGP2, WDR83, ACTL6B, PAFAH1B1, SLC26A8

Transcription factor: ZNF653 (zinc finger protein 653)
